Organism: Homo sapiens
Source: Enrichr library Rare Diseases AutoRIF Gene Lists
Set type: genes associated with a disease
Resource: https://amp.pharm.mssm.edu/geneshot/

Genes (105):
GDNF, TG, CHAT, GAN, IL10, NGF, MSN, POR, NQO1, CYP3A5, BAD, SP1, F11, PARK7, AMPH, KY, ABCB1, MALL, PPP1R1B, C2, MBP, CYP3A4, PON1, CA1, SLC6A4,
AIF1, NFE2L2, COMT, PAM, HP, S100B, BDNF, TNF, APOE, GPI, SPMIP8, MPO, SLC18A2, ASL, NOS2, TRPV1, FAS, LPO, ARC, DRD3, PTGS2, VIP, ALAD, HMOX1, FOS,
CDK5, GSTP1, CA3, AS3MT, MAPT, SLC6A3, SRI, DRD4, HEBP1, PSD, CYP2E1, UBC, POLE, KIT, REN, CD4, RHO, TLE5, GFAP, PTEN, SNAP25, BCR, CASP8, CA2, STAR,
TOX, PRKN, BAX, NPS, HAL, FRY, GSTM1, CYP1A2, TAT, GRM5, GAL, FOSB, SNCA, CYP2D6, PGC, ACR, GSK3B, APP, CASP3, DLG4, NES, ADRA2A, TERT, NMS, DRD2,
MTHFR, BCL2, F2, MTOR, BID

Gene list: Neurotoxicity syndromes
